DUX4L5 (Homo sapiens): relations recorded in curated interaction databases

DUX4L5 interacts with AP2B1 (IntAct) [PMID 35044719].